Factor: Wt1 (WT1 transcription factor)
Organism: Mus musculus
Source: ChIP-Atlas target genes
Method: ChIP-seq peaks within 1 kb of the transcription start site, averaged over public experiments; at most 1,000 genes are listed

Genes ranked by mean peak score (1000):
Amotl2, Thumpd3, Arnt2, Smad3, Pomp, Neurl1a, Kifc1, Oxct1, Faf1, Zfp597, Rgl1, Arpc5, Qtman, Mrc2, Kifc5b, Usp16, Pou2af2, Actn1, Smim14, Myzap, Pradc1, Cct7, Pdcd6ip, Faap20, Secisbp2l,
Cyp1b1, Pard6b, Brd2, Rxra, Mrgpre, Shox2, Ywhab, Pcsk5, Septin11, Hexa, H2az1, Wasl, Fam3c, Mapk1, Ptpn4, Ppp4r3a, Trappc9, Actr3, Paip2, Sec14l1, Plxdc2, Fosl2, Mageb3, Ctdspl2, Phf13,
Nab2, Plat, 1700025G04Rik, Sp4, Tcf23, Ets2, Ptgir, Ubl3, Gtpbp6, Bhlhe40, Ap5z1, Atp5mc1, Bcar3, Smo, Sbf2, Gmfb, Ptk7, Pdia4, Akap11, Cry2, Nrep, 6430548M08Rik, Rubcn, Fyttd1, Slc2a1,
Ilf3, Ttc9c, Srsf9, Hnrnpul2, Csnk1a1, Pum1, Smim13, Rchy1, Txnl4b, Dhx38, Casp2, Kdm2a, Usp14, Rc3h2, Rbms3, S100a11, Sema3e, Set, Kdm3a, Tfdp2, Prkaca, Zcchc3, 6820408C15Rik, Dgkh, Rbms1,
Vamp2, Arf3, Stag1, Pcmtd1, Mars2, Dnaja1, Fbxl3, Setd7, Cenatac, Exd1, Chp1, Bnip3l, Mnt, Slf2, Vamp4, Malt1, Mphosph8, Rab35, Hspe1, Hspd1, Crtc1, Klf16, Hdac7, Gpam, Phldb2,
Dennd4c, Acvr1b, Lrba, Pmepa1, Lrrc49, Vcpkmt, Eml1, Amz2, Zswim6, Vdac1, Cdk19, Bnip3, Fbxw7, Hmg20b, Pip4p2, Emilin1, Zbtb46, Atp8b1, Scx, Tbc1d1, Rcsd1, Rab10, Golm1, Slc18a1, Atp6v1b2,
Cd82, Lman2l, Prr15, Cltc, Wipf3, Ngdn, Hibadh, Yeats4, Cdip1, Ncf2, Mrtfb, Zmym5, Rai14, Vps13b, Wnk4, Agpat3, Sgms1, Rbbp7, Dynlt1f, Dynlt1c, Nbl1, Cd302, Isyna1, Mllt10, Med21,
Ilrun, Rps26, Lmbrd1, Pgpep1l, Klhl2, Wdfy1, Lctl, Erbb2, Ube2d3, Mtrf1l, Pcif1, Dkc1, Maml3, Cdk8, Sod3, Rab3a, Gas1, Nopchap1, Hagh, Fahd1, Chrac1, Zyx, Lsm14b, Abi2, Niban1,
Zmym2, Ncoa2, Bmp7, Fnip2, Smc6, Hmgcs1, Gen1, Sema6d, Sdc2, Ube2v1, Homer1, Nin, Irs1, Pin1, Pan2, Ddit3, Nacc2, Kat7, Rbm39, P4hb, Btbd2, Trp53i11, Dlg5, Acp6, Yif1a,
Mafb, Med14, Kdm4a, Pxdc1, Dock5, Setd5, Nptn, Strn, Snap29, Pi4ka, Pik3r3, Mettl27, Ythdf3, Vta1, Ptpn21, Aff4, Ptpn14, Atoh8, Foxd1, Polr3g, Mblac2, Ppm1d, Raver2, Scaf8, Dipk2a,
Cfap97, Zc3h4, Zfc3h1, Thap2, Nid1, Ubtd1, Mms19, Hps6, Zfp446, Ube2t, Nherf2, Alcam, Nr2c2, Esyt2, Egr1, Nuak1, Srrm2, Strn3, Ap4s1, Kpna3, Cdc14a, Tuba1b, Oga, Pias4, Pnkd,
Aamp, Tmbim1, Itgav, Ube3a, Tef, Mov10, Shoc2, Bbip1, Tex14, Rad51c, Ddx11, Spen, Tle6, Myadm, Tnfrsf1a, Rbfox2, 1810030O07Rik, Lysmd2, Inppl1, Pdk1, Ap2a1, Smg1, Ift57, Hspb8, Dhx35,
Rheb, Pitpnm2, Fbxo4, Prkar1a, Cox5a, Plxnb2, Susd6, Rce1, Robo2, Ppp3ca, Slc25a39, Rnf139, Lpp, Smim41, Fem1b, Ptprj, Skp2, Lmbrd2, Dab2, Pbx1, Aebp2, Ildr2, Tbxa2r, Carns1, Rnf24,
Marchf7, Nvl, Tmem126b, Bmi1, Cap1, Tmem121b, Arid1b, Ptpn1, Bmpr1a, Itgb1, Ugp2, Cntrl, Ldb1, Ythdf2, Ccl27a, Pknox2, Rara, Fam162a, Mix23, Eif5a, Znrf3, Pdgfb, Parp2, Chka, Sulf2,
Fchsd2, Gfod1, Enho, Des, Txndc16, Gpr137c, Rora, Dap3, Tax1bp3, Emc6, Sema6a, Mlec, Zmat3, Trappc4, Rps25, Bri3, Zfp280d, Cyp2s1, Rps6ka5, Gsr, Plec, Osbpl5, Ptp4a2, Mrtfa, Cdk13,
Amer1, Kpna1, Clip3, Pogz, Spty2d1, Litaf, Magi2, Ttc3, Pigp, Lrch1, Jdp2, Zfp710, Zfp146, Zfp53, Npcd, Cbx6, Nedd4l, Tnk2, Slc41a2, Pald1, Prdx3, H3f3b, Hspa4, Ssx2ip, Prr14l,
Tspan4, Ctdsp2, Dnajb12, Zkscan6, Emc9, Dennd6a, Anxa9, Sqstm1, Plcxd2, Col4a4, Col4a3, Lrrc8b, P4ha1, Synpo, Lrp8, Pbx2, Elf2, Arid3b, Trim62, Mtrex, Dhx29, Abcc1, Ddr1, Syne3, Setx,
Edn2, Etv6, Tbc1d10a, Phf1, Nphs1, Itsn1, Cryzl1, Rab5b, Cbx4, Gphn, Kctd11, Mex3c, Slco3a1, Galnt11, Pafah1b1, Arhgef17, Dynlt1b, Tbc1d4, Rbbp5, Ip6k2, Gatd1, Dr1, Sh3bp1, Rapgef6, Fam13b,
Endou, Spast, Clcn2, Atxn7, Rbm4b, Dapk1, Rmnd5a, Samtor, Anks1b, Rprd1a, Mettl6, Eaf1, Klf6, Sirt1, Chmp4b, Hsp90ab1, Ptbp1, Cenpc1, Zc3h13, Wdtc1, Nes, Naxd, Sox12, Tnks, Efs,
Ccno, Rps20, Stt3b, Podxl, Vamp8, Orc4, Mbd5, Rasgef1b, Lmo4, Card10, Tbc1d2b, Fermt2, Pde10a, Tmem106b, Oaf, Lifr, Plekhf1, Inka2, Plk2, Pcbd2, Inf2, Avpi1, Elp1, Abitram, Hhat,
Ankrd12, Atp2b1, Filip1, Dpysl2, Ppia, Hdhd5, Fbxo11, Ext1, Cul3, Tmem164, Polr2h, Sp1, Pitpnb, Hoxd8, Echdc3, Nus1, Ablim1, Tcp11l1, St3gal6, Gzmk, Usp20, BC005624, Syde2, Inafm2, Rhbdl3,
Kctd15, Eva1b, Hcfc2, Rnf144b, Thap12, Kdsr, Luc7l2, Zfat, Zfp318, Usp4, Cox20, Pfkfb2, Ahcyl2, Gpr146, Abr, Phka2, Peli1, Ptpn12, Plekha8, Pdpk1, Atp5f1d, Arpc5l, Ccdc69, Siva1, 2310033P09Rik,
Zdhhc12, Rcbtb1, Ywhae, Sulf1, Wt1, Nck2, Sp2, Gosr2, Hoxa4, Parva, Impdh2, Ptpra, Prnp, Prn, Tead4, Tmem245, Xpo7, Mettl9, Clec2l, Erlin1, Nab1, Riox1, Slc35a1, Trmt112, Prdx5,
Eef1akmt1, Zfp24, Gse1, Nhs, Tomm40l, 9530068E07Rik, Cpeb2, Rasd1, Epb41l1, Xylt1, Tomm20, AW549877, Rab6a, Gipc1, Nupr1, S1pr2, Zfp236, Fam168b, Keap1, Coq10b, Adam10, Pofut2, Ehbp1, Socs3, Kirrel1,
Mmd, Ephb1, Tmem19, Nrdc, Gng12, Cbl, Gpd2, Smpd1, Sfxn2, Arl3, B3gnt2, Plekhg1, Tnfrsf12a, Akt2, Tanc2, Josd1, Zbtb21, Kmt2c, Cracdl, Ddx50, Smg7, Maz, Dyrk1a, Vgll4, Bcl10,
Myo18a, Prpf39, Sypl1, Zfp423, Rsph3b, Trabd2b, Ppargc1b, Tjp2, Apoa2, Dctn6, Zfp385b, A130010J15Rik, Dcaf1, Cd2ap, Rnf138, Dennd4b, Sh2d3c, Brf1, Akap7, Tshz3, Tmpo, Samd4, Ltbp3, Mtres1, Rabepk,
Dock9, Slc2a12, Tent4a, Sptan1, Pals1, Btrc, Ust, Kat2a, Get4, Cbfb, Washc1, Tns2, Iah1, Mef2d, Dnajc14, Slc20a1, Hexim1, Zdhhc2, Trim71, Zfyve19, Dnajc17, Tbcc, Jak2, Arhgap24, Pkdcc,
Edc3, Unc13d, Larp6, Hoxa2, Arhgap29, Gpn3, Fam216a, Ubqln4, Lamtor2, Cbln3, Foxo3, Ubn2, Hmgb1, Ubtf, Zfp395, Uchl3, Prr12, Mink1, Diras2, Eif4a1, Rsph3a, Tapt1, Ddhd2, Hcar1, Snx21,
Pcmt1, Ets1, Repin1, Marveld1, Rab5a, Ints3, Nr2f6, Tubg1, Retreg3, Ppp1r13b, Sh3rf1, Yes1, Rprd2, Phip, Acin1, Zfr, Rars2, Orc3, B3galnt2, Axin2, Shisa5, Dynll1, Ptpn9, Ankrd11, Fam168a,
Hscb, Chek2, Mapk3, Poli, Birc6, Wbp4, Elf1, Septin2, Hdlbp, Fgfr1, Crim1, Dlat, Stk11, Stac2, Phka1, Ptch1, Zdhhc8, Slc25a37, Hdac4, Prkag1, Man1a2, Ccdc107, Ptger1, Arfip1, Rexo2,
Mbd2, Atxn7l1, Inpp5f, Ube2ql1, Srr, Smg6, Axl, Wdfy3, Acsl4, Kras, Baz2a, Spata13, Trappc2b, Itpr1, Rnpc3, Cers5, Rreb1, Nod1, Rasal2, Hbp1, Tet2, C1qtnf1, Atp11a, Ppp1r15b, Fxr1,
Sirpa, Seh1l, Vac14, Cep120, Ubqln1, Zfp28, St3gal5, Jun, Gabrb1, Wwtr1, Cdc50a, Pdzd8, Ctdspl, Nedd4, Tet3, Itgb8, H3f3a, Sqor, Clic4, Irf2, Ppm1b, Nrbp2, Rpl27, Bnip2, Ube2n,
Tbl2, Plpp6, Spata6l, Txnl1, Gpatch8, Slain2, U2af2, Vezf1, Nutf2, Klf3, Rnf19a, Senp8, Myo9a, Ucp2, Asmt, Cdc42ep1, Sdcbp, Prag1, Hivep1, Polk, Cert1, Tmem198b, Tsc22d4, Syn2, Arl10,
Zbtb7b, Ppp3cb, Tlk1, Jpt2, Lclat1, Cobll1, Prdm15, Cul1, Usp32, Zfp512, Samd1, Isy1, Synj2, Mios, Wwc2, Suz12, Nck1, Cdk9, Ltbr, Sh3tc2, Cenpu, Phf8, Tex264, Sdk2, Arhgap35,
Hadhb, Hadha, Nxph3, Tgfbr3, Ubxn1, Osbpl9, Ap5b1, Kansl1l, Arid5a, Cox14, Cdc42bpa, Ptgr3, Tshz1, Btbd17, Fndc3b, Nckap1, Rtkn, Dstn, Crcp, Dusp7, Hes1, Ccdc88a, Atrn, Rnf7, Rasal1,
Clcc1, Hnrnpab, Thrap3, Kcna3, Fbxl14, Vdr, Iba57, Phf20, Irs2, Arrb2, Cic, Dcaf11, Tusc3, Rap2a, Map4k4, Ppara, Stk39, Lcmt1, Aebp1, Pfkfb3, Atxn2l, Arhgap23, Nova1, Glrx, Snx1,
Raly, Tlnrd1, Mesd, Nudt16, Camta1, Picalm, Pmf1, Mex3b, Extl3, Triap1, Gatc, Aftph, Dnajb5, Serf2, Slc29a1, Gtf3c4, Ddx31, Fbxl19, Mbnl1, Mapk6, Sall2, Agap1, Matr3, Ece1, Cln6,
Yy1, Mfn1, Dnajc10, Rsbn1, Cs, Mob3c, Crtc3, Cisd3, Rhpn2, Tbc1d16, Ccdc40, Cacng2, Igfbp7, Kpna4, Acot7, Htr2b, Jund, Coro1c, Tbc1d8b, Csrnp1, Slc72a1, Fzd5, Ube2g1, Tmod3, Slc25a29,
Tmcc3, Hrct1, Bzw1, Tpt1, Phf23, Prr5, Sertad1, Lsp1, Ppp1r12a, Usp28, Nrp2, Phgdh, Tmc6, Ep400, Prkag2, Eif3d, St3gal1, Ier2, H1f0, Papss1, Runx2, Abhd17c, Brd3os, Mlf2, Exoc6,
Eif4ebp1, Vcl, Tbl1xr1, Arhgap10, Klf10, Pard3b, Mme, Scaf11, Hip1, Frmd4a, Slbp, Mtcl1, Sgip1, Evpl, Cdh10, Rmi1, Hnrnpk, Ddx59, Lamb2, Hdhd3, Tcf19, Cchcr1, Pgls, Idnk, Papola
